Disease: skin disease
Species: Homo sapiens
Database: Rat Genome Database disease ontology annotations
Description: An integumentary system disease that is located in skin.
Identifier: DOID:37
Synonyms: dermatoses; dermatosis; genodermatosis; skin and subcutaneous tissue disease; skin diseases; skin disorder
Parent terms: is a sensory system disease; is a integumentary system disease; is a Skin and Connective Tissue Diseases
Child terms with annotated genes: cutaneous lupus erythematosus (13); exanthem (32); Birt-Hogg-Dube syndrome (3); tyrosinemia type II (1); multiple cutaneous and mucosal venous malformations (2); autoimmune disease of skin and connective tissue (218); epidermal nevus (11); C syndrome (1); Frank-Ter Haar syndrome (1); pigmentation disease (354); dermatomyositis (41); filariasis (7); allergic cutaneous vasculitis (1); granulomatosis with polyangiitis (12); sweat gland disease (227); keratosis (173); reactive cutaneous fibrous lesion (25); dermatitis (472); facial dermatosis (2); scalp dermatosis (9); lipomatosis (12); photosensitivity disease (28); breast disease (7848); mastocytosis (9); nail disease (78); hair disease (319); mongolian spot (14); eyelid disease (301); localized scleroderma (12); chronic ulcer of skin (47); rosacea (4); BOCKENHEIMER SYNDROME (1); Infectious Skin Diseases (210); Acneiform Eruptions (64); Skin Abnormalities (418); Metabolic Skin Diseases (51); Eczematous Skin Diseases (323); Skin Neoplasms (435); Dermal Fibrosis (3); Pruritus (28); Ectodermal Dysplasia-Skin Fragility Syndrome (1); Erythema (84); Genetic Skin Diseases (737); Foot Diseases (19); Prurigo (1); MASS Syndrome (3); Nephrogenic Fibrosing Dermopathy (6); Papulosquamous Skin Diseases (174); XEROSIS AND GROWTH FAILURE WITH IMMUNE AND PULMONARY DYSFUNCTION SYNDROME (1); sebaceous gland disease (42); vascular skin disease (181); hemorrhoid (1)
Further genes annotated only to more specific terms: 8713
Evidence codes: EXP inferred from experiment; IAGP association of genotype and phenotype; IEP expression pattern; ISO sequence orthology; ISS sequence or structural similarity

Genes annotated directly (78):
- TRA2A (transformer 2 alpha homolog): EXP from CTD PMID:16835338
- MTHFR (methylenetetrahydrofolate reductase): EXP from CTD PMID:17548696
- TNFAIP6 (TNF alpha induced protein 6): EXP from CTD PMID:16835338
- PELI1 (pellino E3 ubiquitin protein ligase 1): EXP from CTD PMID:16835338
- PFKFB3 (6-phosphofructo-2-kinase/fructose-2,6-biphosphatase 3): EXP from CTD PMID:16835338
- CD83 (CD83 molecule): EXP from CTD PMID:16835338
- KCNJ2 (potassium inwardly rectifying channel subfamily J member 2): EXP from CTD PMID:16835338
- NDUFB8 (NADH:ubiquinone oxidoreductase subunit B8): EXP from CTD PMID:16835338
- OR5J2 (olfactory receptor family 5 subfamily J member 2): EXP from CTD PMID:28720099
- TAF1D (TATA-box binding protein associated factor, RNA polymerase I subunit D): EXP from CTD PMID:16835338
- CCL4 (C-C motif chemokine ligand 4): EXP from CTD PMID:16835338
- GSTO1 (glutathione S-transferase omega 1): EXP from CTD PMID:17548696
- GSTM1 (glutathione S-transferase mu 1): EXP from CTD PMID:16353154
- IL1B (interleukin 1 beta): EXP from CTD PMID:16835338
- GOLGA4 (golgin A4): EXP from CTD PMID:16835338
- PTX3 (pentraxin 3): EXP from CTD PMID:16835338
- PIAS1 (protein inhibitor of activated STAT 1): EXP from CTD PMID:16835338
- SSBP1 (single stranded DNA binding protein 1): EXP from CTD PMID:16835338
- PRSS8 (serine protease 8): EXP from CTD PMID:22705055
- AKAP9 (A-kinase anchoring protein 9): EXP from CTD PMID:16835338
- APBA2 (amyloid beta precursor protein binding family A member 2): EXP from CTD PMID:28720099
- ZNF267 (zinc finger protein 267): EXP from CTD PMID:16835338
- OGG1 (8-oxoguanine DNA glycosylase): EXP from CTD PMID:16759981
- FYN (FYN proto-oncogene, Src family tyrosine kinase): ISS from MouseDO
- MMP21 (matrix metallopeptidase 21): EXP from CTD PMID:16984259
- IL1RN (interleukin 1 receptor antagonist): EXP from CTD PMID:16835338
- RFX3 (regulatory factor X3): EXP from CTD PMID:16835338
- KL (klotho): EXP from CTD PMID:9363890
- RUFY3 (RUN and FYVE domain containing 3): EXP from CTD PMID:16835338
- GJB3 (gap junction protein beta 3): EXP from CTD PMID:16372802
- FGFR2 (fibroblast growth factor receptor 2): EXP from CTD PMID:22533443
- N4BP2L2 (NEDD4 binding protein 2 like 2): EXP from CTD PMID:16835338
- MMP26 (matrix metallopeptidase 26): EXP from CTD PMID:16984259
- CCL20 (C-C motif chemokine ligand 20): EXP from CTD PMID:16835338
- IER3 (immediate early response 3): EXP from CTD PMID:16835338
- RGS1 (regulator of G protein signaling 1): EXP from CTD PMID:16835338
- CXCL2 (C-X-C motif chemokine ligand 2): EXP from CTD PMID:16835338
- ZNF331 (zinc finger protein 331): EXP from CTD PMID:16835338
- TNF (tumor necrosis factor): EXP from CTD PMID:16835338 | severity, IEP PMID:21357384 | susceptibility, IAGP PMID:21357384
- PTGS2 (prostaglandin-endoperoxide synthase 2): EXP from CTD PMID:15451306
- IL1R1 (interleukin 1 receptor type 1): EXP from CTD PMID:22533443
- SOD2 (superoxide dismutase 2): EXP from CTD PMID:16835338
- PTEN (phosphatase and tensin homolog): EXP from CTD PMID:19321504
- USO1 (USO1 vesicle transport factor): EXP from CTD PMID:16835338
- GALNTL5 (polypeptide N-acetylgalactosaminyltransferase like 5): EXP from CTD PMID:28720099
- SKIL (SKI like proto-oncogene): EXP from CTD PMID:16835338
- AS3MT (arsenite methyltransferase): EXP from CTD PMID:39828879
- SGCZ (sarcoglycan zeta): EXP from CTD PMID:28720099
- CD44 (CD44 molecule (IN blood group)): EXP from CTD PMID:16835338
- CCRL2 (C-C motif chemokine receptor like 2): EXP from CTD PMID:16835338
- IFNA2 (interferon alpha 2): EXP from CTD PMID:12620292
- GADD45B (growth arrest and DNA damage inducible beta): EXP from CTD PMID:16835338
- ZNF658 (zinc finger protein 658): EXP from CTD PMID:28720099
- ID2 (inhibitor of DNA binding 2): EXP from CTD PMID:16835338
- PDE4B (phosphodiesterase 4B): EXP from CTD PMID:16835338
- IL10 (interleukin 10): severity, IEP PMID:21357384 | susceptibility, IAGP PMID:21357384
- INPP5A (inositol polyphosphate-5-phosphatase A): EXP from CTD PMID:25759212
- NR4A2 (nuclear receptor subfamily 4 group A member 2): EXP from CTD PMID:16835338
- USP13 (ubiquitin specific peptidase 13): EXP from CTD PMID:16835338
- SFPQ (splicing factor proline and glutamine rich): EXP from CTD PMID:16835338
- ALOX12 (arachidonate 12-lipoxygenase, 12S type): EXP from CTD PMID:22533443
- CXCL3 (C-X-C motif chemokine ligand 3): EXP from CTD PMID:16835338
- ATXN7 (ataxin 7): EXP from CTD PMID:16835338
- SOX18 (SRY-box transcription factor 18): EXP from CTD PMID:16835338
- SRP68 (signal recognition particle 68): EXP from CTD PMID:16835338
- HSPA1B (heat shock protein family A (Hsp70) member 1B): EXP from CTD PMID:16835338
- ZFAND6 (zinc finger AN1-type containing 6): EXP from CTD PMID:16835338
- TNIK (TRAF2 and NCK interacting kinase): EXP from CTD PMID:16835338
- PHKG1P2 (phosphorylase kinase catalytic subunit gamma 1 pseudogene 2): EXP from CTD PMID:28720099
- ERCC2 (ERCC excision repair 2, TFIIH core complex helicase subunit): EXP from CTD PMID:17050553 | susceptibility, IAGP PMID:19834688
- CCL3L3 (C-C motif chemokine ligand 3 like 3): EXP from CTD PMID:16835338
- IL6 (interleukin 6): EXP from CTD PMID:22533443
- VN1R31P (vomeronasal 1 receptor 31 pseudogene): EXP from CTD PMID:28720099
- UBE2E1 (ubiquitin conjugating enzyme E2 E1): EXP from CTD PMID:16835338
- GOLGA6L7 (golgin A6 family like 7): EXP from CTD PMID:28720099
- TRAPPC10 (trafficking protein particle complex subunit 10): EXP from CTD PMID:16835338
- MINPP1 (multiple inositol-polyphosphate phosphatase 1): EXP from CTD PMID:16835338
- IL1A (interleukin 1 alpha): EXP from CTD PMID:16835338; ISO PMID:8524866
